# ICD10:D1

Organism: Homo sapiens
Source: DISEASES (Jensen lab), knowledge channel; confidence from 1 to 5

Genes annotated directly (2):
- ODAM (odontogenic, ameloblast associated): confidence 4, AmyCo
- VHL (von Hippel-Lindau tumor suppressor): confidence 5, MedlinePlus
